Disease: Non-Hodgkin's lymphoma refractory
Species: Homo sapiens
Database: DisGeNET, all sources
UMLS: C0854867
Class: Neoplastic Process

Score below 0.1, mostly text-mined (7):
CD19, MS4A1, CD28, IL2, TNFRSF9, KDR, KRT20
